microRNA set: cell projection (GO:0042995)
Species: Rattus norvegicus
Database: miEAA, GO Annotations indirect mature

microRNAs (29):
- rno-let-7a-5p
- rno-let-7b-5p
- rno-let-7c-5p
- rno-let-7d-3p
- rno-let-7i-5p
- rno-miR-1-3p
- rno-miR-124-3p
- rno-miR-129-5p
- rno-miR-132-3p
- rno-miR-138-5p
- rno-miR-144-3p
- rno-miR-145-5p
- rno-miR-185-5p
- rno-miR-21-3p
- rno-miR-21-5p
- rno-miR-212-3p
- rno-miR-216a-5p
- rno-miR-223-3p
- rno-miR-26a-5p
- rno-miR-26b-5p
- rno-miR-290
- rno-miR-320-3p
- rno-miR-344b-1-3p
- rno-miR-351-5p
- rno-miR-378a-3p
- rno-miR-378a-5p
- rno-miR-382-5p
- rno-miR-92a-3p
- rno-miR-93-5p
